Organism: Rattus norvegicus
Source: Alliance of Genome Resources disease annotations
Evidence codes: IEA electronic annotation

Associated genes (4):
- Piga (phosphatidylinositol glycan anchor biosynthesis, class A): implicated via orthology, IEA based on Piga (Mmu)
- Prss8 (serine protease 8): implicated via orthology, IEA based on Prss8 (Mmu)
- Abca12 (ATP binding cassette subfamily A member 12): implicated via orthology, IEA based on ABCA12 (Hsa), Abca12 (Mmu)
- Cst6 (cystatin E/M): implicated via orthology, IEA based on Cst6 (Mmu)

Disease: autosomal recessive congenital ichthyosis 4B
An autosomal recessive congenital ichthyosis characterized by severe neonatal ichthyosis with bilateral ectropion and eclabium, flattened and rudimentary nose and ears, constricting bands around the extremities and frequently lethality during infancy that has material basis in homozygous or compound heterozygous mutation in the ABCA12 gene on chromosome 2q35.
Identifier: DOID:0060713
Synonyms: ARCI4B; congenital ichthyosis, autosomal recessive 4B (harlequin); harlequin baby syndrome; harlequin fetus; harlequin ichthyoses; harlequin ichthyosis
Parent terms: is a autosomal recessive congenital ichthyosis
